spinocerebellar ataxia 4
Xenopus laevis, Alliance of Genome Resources disease annotations

An autosomal dominant cerebellar ataxia that is characterized by progressive ataxia, dysarthria and peripheral neuropathy that has material basis in heterozygous trinucleotide repeat expansion (GGCn) in the ZFHX3 gene on chromosome 16q22.

Identifier: DOID:0050957
Synonyms: SCA4; spinocerebellar ataxia, autosomal dominant, with sensory axonal neuropathy; spinocerebellar ataxia type 4
Parent terms: is a autosomal dominant cerebellar ataxia
Evidence codes: IEA electronic annotation

Associated genes (2):
- zfhx3.L (zinc finger homeobox 3 L homeolog): implicated via orthology, IEA based on ZFHX3 (Hsa)
- zfhx3.S (zinc finger homeobox 3 S homeolog): implicated via orthology, IEA based on ZFHX3 (Hsa)
